Gene set: sec24d
Species: Homo sapiens
Database: Harmonizome dataset GeneRIF Biological Term Annotations
Description: SEC24 family member D. The protein encoded by this gene is a member of the SEC24 subfamily of the SEC23/SEC24 family, which is involved in vesicle trafficking. The encoded protein has similarity to yeast Sec24p component of COPII. COPII is the coat protein complex responsible for vesicle budding from the ER. This gene product is implicated in the shaping of the vesicle, and also in cargo selection and concentration. [provided by RefSeq, Jul 2008] (NCBI Entrez Gene Database, 9871)
Set type: biological term
Association: gene-biological term associations from literature-supported statements describing functions of genes
Measurement: association by literature curation

Genes (2):
SEC24D, SLC6A1
